microRNA set: AGUGGUU
Species: Homo sapiens
Database: miEAA, miRBase Seed family mature

microRNAs (1):
hsa-miR-140-5p
